lactose intolerance
Homo sapiens, Harmonizome dataset DISEASES Text-mining Gene-Disease Association Evidence Scores

OMIM mapping confirmed by DO. [SN]. (Human Disease Ontology, DOID_10604)

Set type: disease
Association: gene-disease associations from automated text-mining of biomedical literature
Measurement: association by text-mining

Genes (34):
LCT, GLB1, RUBCN, MCM6, SI, TREH, SCGB2A1, ATP6AP1, GH2, ATP12A, ATP4A, CPT2, NPTXR, FLAD1, SLC16A1, CD79A, TMPRSS15, SLC26A3, LRBA, FLG, GATA6, DACH1, MECP2, CILK1, LALBA,
ANKRD11, ALB, BEST1, PNMA2, ANPEP, HRAS, LGALS7, HLA-DQB1, SLC5A8
